# adrenergic beta receptor agonist and beta-blocker pharmacodynamics pathway

Organism: Homo sapiens
Source: Rat Genome Database Pathway Ontology annotations
Evidence codes: EXP inferred from experiment; TAS traceable author statement

The pathway of beta adrenergic drug-target interactions and of the biochemical or physiological responses to drug. The beta-agonists are used to stimulate while the beta-blockers are used to inhibit the action of adrenergic beta receptors, as necessary. Adrenergic beta receptors are G-protein coupled receptors that in response to epinephrine or norepinephrine elicit various sympathetic responses important for proper cardiac function and in the case of beta2 receptor, smooth muscle relaxation and bronchodilation. Genetic variations can cause differences in the response of the organism to the drug.

Genes annotated directly (2):
- ADRB1 (adrenoceptor beta 1): EXP from SMPDB; TAS PMID:19127141
- ADRB2 (adrenoceptor beta 2): TAS PMID:18426615; TAS PMID:19127141

Genes annotated directly: EXP from SMPDB (59):
- SNTB1 (syntrophin beta 1)
- KCNJ3 (potassium inwardly rectifying channel subfamily J member 3)
- FXYD2 (FXYD domain containing ion transport regulator 2)
- PLCB1 (phospholipase C beta 1)
- KCNJ5 (potassium inwardly rectifying channel subfamily J member 5)
- KCNJ4 (potassium inwardly rectifying channel subfamily J member 4)
- SNTB2 (syntrophin beta 2)
- CALM1 (calmodulin 1)
- TNNC1 (troponin C1, slow skeletal and cardiac type)
- ATP1B3 (ATPase Na+/K+ transporting subunit beta 3)
- CACNA2D2 (calcium voltage-gated channel auxiliary subunit alpha2delta 2)
- PRKAR1A (protein kinase cAMP-dependent type I regulatory subunit alpha)
- PLN (phospholamban)
- TPM2 (tropomyosin 2)
- ATP1B4 (ATPase Na+/K+ transporting family member beta 4)
- ATP1A1 (ATPase Na+/K+ transporting subunit alpha 1)
- KCNE2 (potassium voltage-gated channel subfamily E regulatory subunit 2)
- KCND3 (potassium voltage-gated channel subfamily D member 3)
- KCNE1 (potassium voltage-gated channel subfamily E regulatory subunit 1)
- ATP2A2 (ATPase sarcoplasmic/endoplasmic reticulum Ca2+ transporting 2)
- ATP1A3 (ATPase Na+/K+ transporting subunit alpha 3)
- DLG1 (discs large MAGUK scaffold protein 1)
- TNNI2 (troponin I2, fast skeletal type)
- CHRM2 (cholinergic receptor muscarinic 2)
- ALG10B (ALG10 alpha-1,2-glucosyltransferase B)
- CACNB1 (calcium voltage-gated channel auxiliary subunit beta 1)
- HCN4 (hyperpolarization activated cyclic nucleotide gated potassium channel 4)
- RYR2 (ryanodine receptor 2)
- ITPR1 (inositol 1,4,5-trisphosphate receptor type 1)
- PRKACA (protein kinase cAMP-activated catalytic subunit alpha)
- AGTR1 (angiotensin II receptor type 1)
- KCNIP2 (potassium voltage-gated channel interacting protein 2)
- SLC8A1 (solute carrier family 8 member A1)
- CACNA1G (calcium voltage-gated channel subunit alpha1 G)
- MYLK (myosin light chain kinase)
- KCNJ2 (potassium inwardly rectifying channel subfamily J member 2)
- ABCC8 (ATP binding cassette subfamily C member 8)
- ATP1B2 (ATPase Na+/K+ transporting subunit beta 2)
- KCNJ8 (potassium inwardly rectifying channel subfamily J member 8)
- CACNA1H (calcium voltage-gated channel subunit alpha1 H)
- TNNT1 (troponin T1, slow skeletal type)
- TNNI1 (troponin I1, slow skeletal type)
- TNNI3 (troponin I3, cardiac type)
- ATP1A2 (ATPase Na+/K+ transporting subunit alpha 2)
- TNNT3 (troponin T3, fast skeletal type)
- KCNQ1 (potassium voltage-gated channel subfamily Q member 1)
- KCNA5 (potassium voltage-gated channel subfamily A member 5)
- ABCC9 (ATP binding cassette subfamily C member 9)
- TNNT2 (troponin T2, cardiac type)
- KCNJ11 (potassium inwardly rectifying channel subfamily J member 11)
- TNNC2 (troponin C2, fast skeletal type)
- ATP1A4 (ATPase Na+/K+ transporting subunit alpha 4)
- CACNA1C (calcium voltage-gated channel subunit alpha1 C)
- ATP1B1 (ATPase Na+/K+ transporting subunit beta 1)
- SCN5A (sodium voltage-gated channel alpha subunit 5)
- TPM1 (tropomyosin 1)
- KCNK1 (potassium two pore domain channel subfamily K member 1)
- SNTA1 (syntrophin alpha 1)
- KCNH2 (potassium voltage-gated channel subfamily H member 2)

Identifier: PW:0000801
Parent terms: is a adrenergic beta receptor drug pathway - beta-agonist and beta-blocker
